normal histone exchange at silent mating-type cassette
Schizosaccharomyces pombe, PomBase single-locus phenotype annotations

A cellular process phenotype observed in the vegetative growth phase of the life cycle in which histone exchange occurs to a normal (i.e. indistinguishable from wild type) extent at the silent mating-type cassette. Histone exchange is replacement, within chromatin, of resident histones or histone subunits with alternative, sometimes variant, histones or subunits.

Identifier: FYPO:0007002
Synonyms: normal histone exchange at silent mating-type cassette during vegetative growth; normal histone exchange at silent mating-type locus
Parent terms: is a normal dynamic protein localization pattern

Genes whose perturbation gives this phenotype (1):
- ddb1 (protein Ddb1): ddb1delta (deletion, Other) PMID:26518661
